Gene list: ltbp3
Organism: Homo sapiens
Source: Harmonizome dataset GeneRIF Biological Term Annotations
Set type: biological term
Association: gene-biological term associations from literature-supported statements describing functions of genes
Measurement: association by literature curation
latent transforming growth factor beta binding protein 3. The protein encoded by this gene forms a complex with transforming growth factor beta (TGF-beta) proteins and may be involved in their subcellular localization. Activation of this complex requires removal of the encoded binding protein. This protein also may play a structural role in the extracellular matrix. Three transcript variants encoding different isoforms have been found for this gene.[provided by RefSeq, Jan 2010] (NCBI Entrez Gene Database, 4054)

Genes (8):
- SMAD4 (SMAD family member 4)
- MALAT1 (metastasis associated lung adenocarcinoma transcript 1)
- SP1 (Sp1 transcription factor)
- LTBP3 (latent transforming growth factor beta binding protein 3)
- LTBP4 (latent transforming growth factor beta binding protein 4)
- SMAD3 (SMAD family member 3)
- JUN (Jun proto-oncogene, AP-1 transcription factor subunit)
- TGFB1 (transforming growth factor beta 1)
